Organism: Drosophila melanogaster
Source: Gene Ontology annotations
Aspect: molecular function
Evidence codes: IBA biological aspect of ancestor; IEA electronic annotation; IPI physical interaction

Genes annotated directly (5):
- arm (armadillo): enables, IBA
- CG3632 (uncharacterized protein): enables, IBA
- CG5026 (uncharacterized protein): enables, IBA
- ckn (caskin): enables, IPI with Lar PMID:21430143; IBA
- fmt (fiery mountain): enables, IEA

Further genes annotated to more specific terms (27):
- CG42748 (uncharacterized protein)
- Ppi1
- corolla (corolla)
- ZAP3 (ZAP3)
- ec (echinus)
- Gbs-76A (Glycogen binding subunit 76A)
- I-3 (Inhibitor-3)
- PPP1R15
- PNUTS
- CG9933 (uncharacterized protein)
- mars (mars)
- Ankle2 (Ankle2)
- NiPp1
- CG31457 (uncharacterized protein)
- neb (nebbish)
- Sara (Smad anchor for receptor activation)
- pico (pico)
- trx (trithorax)
- Nop17l (Nop17 like)
- Spindly (spindly)
- CG31244 (uncharacterized protein)
- CG13994 (uncharacterized protein)
- Zasp66 (Z band alternatively spliced PDZ-motif protein 66)
- I-2 (Inhibitor-2)
- Gbs-70E (Glycogen binding subunit 70E)
- CG7029 (uncharacterized protein)
- MYPT-75D

GO term: protein phosphatase binding
Binding to a protein phosphatase.
Identifier: GO:0019903
Parent terms: is a phosphatase binding
Child terms with annotated genes: protein phosphatase 1 binding (26); protein phosphatase 2A binding (1)
